GO term: cellular response to type II interferon
Species: Rattus norvegicus
Database: Gene Ontology annotations
Description: Any process that results in a change in state or activity of a cell (in terms of movement, secretion, enzyme production, gene expression, etc.) as a result of an interferon-gamma stimulus. Interferon gamma is the only member of the type II interferon found so far.
Identifier: GO:0071346
Synonyms: cellular response to immune interferon
Parent terms: is a response to type II interferon; is a cellular response to cytokine stimulus
Child terms with annotated genes: type II interferon-mediated signaling pathway (11)
Aspect: biological process
Evidence codes: IBA biological aspect of ancestor; IDA direct assay; IEA electronic annotation; IEP expression pattern; IMP mutant phenotype; ISO sequence orthology; ISS sequence or structural similarity

Genes annotated directly (40):
- Adamts13 (ADAM metallopeptidase with thrombospondin type 1 motif, 13): involved in, IEP PMID:18433458
- Aif1 (allograft inflammatory factor 1): involved in, IEP PMID:7769138; ISO
- Arg2 (arginase 2): involved in, IEP PMID:11250887
- Asl (argininosuccinate lyase): involved in, IEP PMID:11072090
- Ass1 (argininosuccinate synthase 1): involved in, IEP PMID:11072090; IEP PMID:12589771
- Ccl2 (C-C motif chemokine ligand 2): involved in, IEP PMID:14512159; IEA; ISO
- Cd47 (Cd47 molecule): involved in, IMP (occurs in brain microvascular endothelial cell) PMID:12023387
- Cfh (complement factor H): involved in, IEP PMID:12121434
- Ciita (class II, major histocompatibility complex, transactivator): involved in, IEP PMID:11071855
- Cldn1 (claudin 1): involved in, IEP PMID:18768927
- Cyp11b1 (cytochrome P450, family 11, subfamily b, polypeptide 1): involved in, IEP PMID:12121434
- Daxx (death-domain associated protein): involved in, IMP PMID:21572393
- Edn1 (endothelin 1): involved in, IEP PMID:22301113
- Fas (Fas cell surface death receptor): involved in, IEP PMID:10029626
- Faslg (Fas ligand): involved in, IEP PMID:10029626
- Gbp1 (guanylate binding protein 1): acts upstream of or within, ISO | involved in, IBA; IEA; ISO
- Gbp2 (guanylate binding protein 2): acts upstream of or within, ISO | involved in, IBA; IEA; ISO
- Gbp3 (guanylate binding protein 3): involved in, IBA; IEA
- Gbp4 (guanylate binding protein 4): acts upstream of or within, ISO | involved in, IBA; IEA; ISO
- Gbp5 (guanylate binding protein 5): acts upstream of or within, ISO | involved in, IEA; ISO
- Gbp6 (guanylate binding protein family member 6): involved in, IEA
- Gbp6-ps3 (guanylate binding protein 6, pseudogene 3): involved in, IBA; IEA
- Gbp7 (guanylate binding protein 7): acts upstream of or within, ISO | involved in, IBA; IEA
- Icam1 (intercellular adhesion molecule 1): involved in, IEP PMID:7865494
- Il18 (interleukin 18): involved in, IEP PMID:18547159
- Irf1 (interferon regulatory factor 1): involved in, IEP PMID:21261980
- Irf8 (interferon regulatory factor 8): involved in, IEP PMID:21261980; IEA; ISO
- Mst1 (macrophage stimulating 1): involved in, IEP PMID:21572393
- Myc (MYC proto-oncogene, bHLH transcription factor): involved in, IEP PMID:7524476
- Pecam1 (platelet and endothelial cell adhesion molecule 1): involved in, IEP PMID:18466611
- Pim1 (Pim-1 proto-oncogene, serine/threonine kinase): involved in, ISS; IEA; ISO
- RT1-CE16 (RT1 class I, locus CE16): involved in, IEP PMID:29792127
- Serpina3n (serpin family A member 3N): involved in, IEP PMID:7619083
- Sirpa (signal-regulatory protein alpha): involved in, IMP (occurs in brain microvascular endothelial cell) PMID:12023387
- Slk (STE20-like kinase): involved in, IDA PMID:21572393
- Socs1 (suppressor of cytokine signaling 1): involved in, IEP PMID:10707961
- Socs3 (suppressor of cytokine signaling 3): involved in, IEP PMID:10707961
- Star (steroidogenic acute regulatory protein): involved in, IEP PMID:9564825
- Tlr3 (toll-like receptor 3): involved in, IEP PMID:16638093
- Tnf (tumor necrosis factor): involved in, IEP PMID:16525716; IEA; ISO

Genes annotated directly: involved in, ISO (25):
- Cd200 (Cd200 molecule)
- Calm3 (calmodulin 3)
- Rpl13a (ribosomal protein L13A)
- Gapdh (glyceraldehyde-3-phosphate dehydrogenase)
- Ccl5 (C-C motif chemokine ligand 5)
- Calm2 (calmodulin 2)
- Wnt5a (Wnt family member 5A)
- Cripto (cripto, EGF-CFC family member)
- Acod1 (aconitate decarboxylase 1)
- Tlr2 (toll-like receptor 2)
- Fcar (Fc alpha receptor)
- Lgals5 (galectin 5)
- Tlr4 (toll-like receptor 4)
- Stat4 (signal transducer and activator of transcription 4)
- Casp1 (caspase 1)
- Stat1 (signal transducer and activator of transcription 1)
- Syncrip (synaptotagmin binding, cytoplasmic RNA interacting protein)
- Rps6kb1 (ribosomal protein S6 kinase B1)
- Pde12 (phosphodiesterase 12)
- Camk2a (calcium/calmodulin-dependent protein kinase II alpha)
- Il12rb1 (interleukin 12 receptor subunit beta 1)
- Dapk3 (death-associated protein kinase 3)
- Aqp4 (aquaporin 4)
- Calm1 (calmodulin 1)
- Ccl3 (C-C motif chemokine ligand 3)

Genes annotated directly: acts upstream of or within, ISO (40):
Zyx, Stxbp4, Stxbp3, Kif5b, Stx11, Capg, Evl, Vamp3, Rab12, Vamp8, Stx8, Abcc1, Myo1c, Nos2, Actg1l1, Gsn, Was, Vamp4, Vim, Stx4, Cdc42, Mrc1, Irgm, Vps26b, Stxbp2,
Rab20, Stxbp1, Flnb, Cdc42ep4, Cdc42ep2, Actr3, Myo18a, Rab43, Il12b, Kif16b, Actr2, Actg1, Rab11fip5, Rab7b, Epsti1

Genes annotated directly: involved in, IEA; ISO (4):
- Dapk1 (death associated protein kinase 1)
- RT1-Ha (RT1 class II, locus Ha)
- Eprs1 (glutamyl-prolyl-tRNA synthetase 1)
- Slc26a6 (solute carrier family 26 member 6)

Shown not to apply (1):
- Tlr3 : involved in, IEP PMID:15661832

Further genes annotated to more specific terms (7):
- Ifng (interferon gamma)
- Ifngr1 (interferon gamma receptor 1)
- Ifngr2 (interferon gamma receptor 2)
- Jak1 (Janus kinase 1)
- Jak2 (Janus kinase 2)
- Tp53 (tumor protein p53)
- Tyk2 (tyrosine kinase 2)
